Disease: familial hyperinsulinemic hypoglycemia 5
Species: Rattus norvegicus
Database: Alliance of Genome Resources disease annotations
Description: A hyperinsulinemic hypoglycemia characterized by autosomal dominant inheritance of postprandial hypoglycemia, fasting hyperinsulinemia, and an elevated serum insulin-to-C peptide ratio that has material basis in mutation in the INSR gene on chromosome 19p13.
Identifier: DOID:0070220
Synonyms: HHF5; hyperinsulinemic hypoglycemia due to INSR deficiency; hyperinsulinemic hypoglycemia due to insulin receptor deficiency; hyperinsulinism due to INSR deficiency
Parent terms: is a autosomal dominant disease; is a hyperinsulinemic hypoglycemia
Evidence codes: IEA electronic annotation

Associated genes (1):
- Insr (insulin receptor): implicated via orthology, IEA based on INSR (Hsa)
